# canx

Organism: Homo sapiens
Source: Harmonizome dataset GeneRIF Biological Term Annotations
Set type: biological term
Association: gene-biological term associations from literature-supported statements describing functions of genes
Measurement: association by literature curation

calnexin. This gene encodes a member of the calnexin family of molecular chaperones. The encoded protein is a calcium-binding, endoplasmic reticulum (ER)-associated protein that interacts transiently with newly synthesized N-linked glycoproteins, facilitating protein folding and assembly. It may also play a central role in the quality control of protein folding by retaining incorrectly folded protein subunits within the ER for degradation. Alternatively spliced transcript variants encoding the same protein have been described. [provided by RefSeq, Jul 2008] (NCBI Entrez Gene Database, 821)

Genes (5):
KCNH2 HSPA8 MIR17 GOLGA2 CANX
